Compound: H-1152 (Rho Kinase Inhibitor)
Species: Homo sapiens
Database: DSigDB
Evidence: kinase inhibitor profiling, MRC panel

Targets (2):
- PKN2 (protein kinase N2): 15.0% of control activity at 1.00uM
- ROCK2 (Rho associated coiled-coil containing protein kinase 2): 2.0% of control activity at 1.00uM
